GO term: protection from non-homologous end joining at telomere
Species: Schizosaccharomyces pombe
Database: Gene Ontology annotations
Description: A process that prevents non-homologous end joining at telomere, thereby ensuring that telomeres do not fuse.
Identifier: GO:0031848
Synonyms: protection from NHEJ-mediated telomere fusion
Parent terms: is a telomere maintenance in response to DNA damage; part of telomere capping
Aspect: biological process
Evidence codes: IBA biological aspect of ancestor; IMP mutant phenotype

Genes annotated directly (2):
- rap1 (telomere-binding protein Rap1): involved in, IMP PMID:21217703; IBA
- taz1 (telomere length regulator): involved in, IMP PMID:21217703
